Organism: Homo sapiens
Source: miEAA, GO Annotations indirect mature

microRNAs (8):
- hsa-miR-24-3p
- hsa-miR-26b-5p
- hsa-miR-4666b
- hsa-miR-4780
- hsa-miR-5011-3p
- hsa-miR-623
- hsa-miR-6780b-3p
- hsa-miR-6841-3p

microRNA set: regulation of blood volume by renal aldosterone (GO:0002017)
